Gene list: protein-RNA complex assembly
Species: Homo sapiens
Database: Harmonizome dataset GO Biological Process Annotations 2025
Link: http://amigo.geneontology.org/amigo/term/GO:0022618
Set type: biological process
Association: gene-biological process associations from curated gene annotations
Measurement: association by literature curation

Genes (139):
- ABT1 (activator of basal transcription 1)
- ADAR (adenosine deaminase RNA specific)
- AGO1 (argonaute RISC component 1)
- AGO2 (argonaute RISC catalytic component 2)
- AGO3 (argonaute RISC catalytic component 3)
- AGO4 (argonaute RISC component 4)
- BOP1 (BOP1 ribosomal biogenesis factor)
- BRIX1 (biogenesis of ribosomes BRX1)
- CELF1 (CUGBP Elav-like family member 1)
- CELF2 (CUGBP Elav-like family member 2)
- CELF3 (CUGBP Elav-like family member 3)
- CELF4 (CUGBP Elav-like family member 4)
- CELF5 (CUGBP Elav-like family member 5)
- CELF6 (CUGBP Elav-like family member 6)
- CLNS1A (chloride nucleotide-sensitive channel 1A)
- COIL (coilin)
- COLEC12 (collectin subfamily member 12)
- CRNKL1 (crooked neck pre-mRNA splicing factor 1)
- DDX1 (DEAD-box helicase 1)
- DDX20 (DEAD-box helicase 20)
- DDX23 (DEAD-box helicase 23)
- DDX39B (DExD-box helicase 39B)
- DENR (density regulated re-initiation and release factor)
- DHX29 (DExH-box helicase 29)
- DHX9 (DExH-box helicase 9)
- DICER1 (dicer 1, ribonuclease III)
- EIF2D (eukaryotic translation initiation factor 2D)
- EIF2S2 (eukaryotic translation initiation factor 2 subunit beta)
- EIF2S3 (eukaryotic translation initiation factor 2 subunit gamma)
- EIF2S3B (eukaryotic translation initiation factor 2 subunit gamma B)
- EIF3A (eukaryotic translation initiation factor 3 subunit A)
- EIF3B (eukaryotic translation initiation factor 3 subunit B)
- EIF3C (eukaryotic translation initiation factor 3 subunit C)
- EIF3D (eukaryotic translation initiation factor 3 subunit D)
- EIF3E (eukaryotic translation initiation factor 3 subunit E)
- EIF3F (eukaryotic translation initiation factor 3 subunit F)
- EIF3G (eukaryotic translation initiation factor 3 subunit G)
- EIF3H (eukaryotic translation initiation factor 3 subunit H)
- EIF3I (eukaryotic translation initiation factor 3 subunit I)
- EIF3J (eukaryotic translation initiation factor 3 subunit J)
- EIF3K (eukaryotic translation initiation factor 3 subunit K)
- EIF3L (eukaryotic translation initiation factor 3 subunit L)
- EIF3M (eukaryotic translation initiation factor 3 subunit M)
- EIF4B (eukaryotic translation initiation factor 4B)
- EIF4H (eukaryotic translation initiation factor 4H)
- EIF5 (eukaryotic translation initiation factor 5)
- EIF6 (eukaryotic translation initiation factor 6)
- ERAL1 (Era like 12S mitochondrial rRNA chaperone 1)
- FAU (FAU ubiquitin like and ribosomal protein S30 fusion)
- GCFC2 (GC-rich sequence DNA-binding factor 2)
- GEMIN2 (gem nuclear organelle associated protein 2)
- GEMIN4 (gem nuclear organelle associated protein 4)
- GEMIN5 (gem nuclear organelle associated protein 5)
- GEMIN6 (gem nuclear organelle associated protein 6)
- GEMIN7 (gem nuclear organelle associated protein 7)
- GEMIN8 (gem nuclear organelle associated protein 8)
- HSP90AA1 (heat shock protein 90 alpha family class A member 1)
- HSP90AB1 (heat shock protein 90 alpha family class B member 1)
- ISY1-RAB43 (ISY1-RAB43 readthrough)
- KHDC4 (KH domain containing 4, pre-mRNA splicing factor)
- LIN9 (lin-9 DREAM MuvB core complex component)
- LSM4 (LSM4 homolog, U6 small nuclear RNA and mRNA degradation associated)
- LUC7L (LUC7 like)
- LUC7L2 (LUC7 like 2, pre-mRNA splicing factor)
- LUC7L3 (LUC7 like 3 pre-mRNA splicing factor)
- MCTS1 (MCTS1 re-initiation and release factor)
- MCTS2 (MCTS family member 2)
- MDN1 (midasin AAA ATPase 1)
- MRPS7 (mitochondrial ribosomal protein S7)
- NAF1 (nuclear assembly factor 1 ribonucleoprotein)
- NCBP1 (nuclear cap binding protein subunit 1)
- NOL3 (nucleolar protein 3)
- NOP2 (NOP2 nucleolar protein)
- NOP53 (NOP53 ribosome biogenesis factor)
- NVL (nuclear VCP like)
- PRKDC (protein kinase, DNA-activated, catalytic subunit)
- PRKRA (protein activator of interferon induced protein kinase EIF2AK2)
- PRMT5 (protein arginine methyltransferase 5)
- PRMT7 (protein arginine methyltransferase 7)
- PRP4K (pre-mRNA processing factor kinase PRP4K)
- PRPF18 (pre-mRNA processing factor 18)
- PRPF19 (pre-mRNA processing factor 19)
- PRPF6 (pre-mRNA processing factor 6)
- PTGES3 (prostaglandin E synthase 3)
- PUF60 (poly(U) binding splicing factor 60)
- PWP2 (PWP2 small subunit processome component)
- RBM5 (RNA binding motif protein 5)
- RPL10L (ribosomal protein L10 like)
- RPL11 (ribosomal protein L11)
- RPL38 (ribosomal protein L38)
- RPL5 (ribosomal protein L5)
- RPS14 (ribosomal protein S14)
- RPS15 (ribosomal protein S15)
- RPS19 (ribosomal protein S19)
- RPS27 (ribosomal protein S27)
- RPS27L (ribosomal protein S27 like)
- RPS28 (ribosomal protein S28)
- RPS5 (ribosomal protein S5)
- RPSA (ribosomal protein SA)
- RPSA2 (ribosomal protein SA 2)
- RRP7A (ribosomal RNA processing 7 homolog A)
- RRS1 (regulator of ribosome synthesis 1)
- RSRP1 (arginine and serine rich protein 1)
- SART1 (spliceosome associated factor 1, recruiter of U4/U6.U5 tri-snRNP)
- SART3 (spliceosome associated factor 3, U4/U6 recycling protein)
- SCAF11 (SR-related CTD associated factor 11)
- SETX (senataxin)
- SF1 (splicing factor 1)
- SF3A2 (splicing factor 3a subunit 2)
- SF3B1 (splicing factor 3b subunit 1)
- SHQ1 (SHQ1, H/ACA ribonucleoprotein assembly factor)
- SMN1 (survival of motor neuron 1, telomeric)
- SNRNP200 (small nuclear ribonucleoprotein U5 subunit 200)
- SNRPB (small nuclear ribonucleoprotein polypeptides B and B1)
- SNRPC (small nuclear ribonucleoprotein polypeptide C)
- SNRPD2 (small nuclear ribonucleoprotein D2 polypeptide)
- SNRPD3 (small nuclear ribonucleoprotein D3 polypeptide)
- SNRPE (small nuclear ribonucleoprotein polypeptide E)
- SNRPF (small nuclear ribonucleoprotein polypeptide F)
- SNRPG (small nuclear ribonucleoprotein polypeptide G)
- SRFBP1 (serum response factor binding protein 1)
- SRPK1 (SRSF protein kinase 1)
- SRPK2 (SRSF protein kinase 2)
- SRPK3 (SRSF protein kinase 3)
- SRSF1 (serine and arginine rich splicing factor 1)
- SRSF10 (serine and arginine rich splicing factor 10)
- SRSF5 (serine and arginine rich splicing factor 5)
- SRSF6 (serine and arginine rich splicing factor 6)
- SRSF9 (serine and arginine rich splicing factor 9)
- TARBP2 (TARBP2 subunit of RISC loading complex)
- TSSC4 (tumor suppressing subtransferable candidate 4)
- TXNL4A (thioredoxin like 4A)
- U2AF2 (U2 small nuclear RNA auxiliary factor 2)
- USP39 (ubiquitin specific peptidase 39)
- WDR77 (WD repeat domain 77)
- XAB2 (XPA binding protein 2)
- XRCC5 (X-ray repair cross complementing 5)
- YTHDC1 (YTH N6-methyladenosine RNA binding protein C1)
- ZRSR2 (zinc finger CCCH-type, RNA binding motif and serine/arginine rich 2)
